# DNA replication-dependent chromatin assembly

Organism: Mus musculus
Source: Gene Ontology annotations
Aspect: biological process
Evidence codes: IBA biological aspect of ancestor; IDA direct assay; IEA electronic annotation; ISO sequence orthology; ISS sequence or structural similarity

The formation of nucleosomes on newly synthesized DNA, coupled to strand elongation.

Genes annotated directly (10):
- Asf1a (anti-silencing function 1A histone chaperone): involved in, IBA; IEA; ISO
- Asf1b (anti-silencing function 1B histone chaperone): involved in, IBA; IEA; ISO
- Cabin1 (calcineurin binding protein 1): involved in, IEA; ISO
- Chaf1a (chromatin assembly factor 1, subunit A): involved in, ISS; IBA; IEA; ISO
- Chaf1b (chromatin assembly factor 1, subunit B): involved in, IEA; ISS; ISO
- H3f4 (H3.4 histone, cluster member): acts upstream of or within, IDA (part of heterochromatin organization) PMID:26388943
- Hat1 (histone aminotransferase 1): involved in, IEA; ISO
- Nasp (nuclear autoantigenic sperm protein (histone-binding)): acts upstream of or within, IDA PMID:16728391 | involved in, IDA PMID:12509435; IBA; ISO
- Rbbp4 (retinoblastoma binding protein 4, chromatin remodeling factor): involved in, ISS; IEA; ISO
- Ubn1 (ubinuclein 1): involved in, IEA; ISO

Identifier: GO:0006335
Parent terms: is a chromatin organization
